Organism: Homo sapiens
Source: Harmonizome dataset GO Molecular Function Annotations 2025
Set type: molecular function
Association: gene-molecular function associations from curated gene annotations
Measurement: association by literature curation

Genes (37):
- BRS3 (bombesin receptor subtype 3)
- CCKBR (cholecystokinin B receptor)
- CD200R1 (CD200 receptor 1)
- GALP (galanin like peptide)
- GALR1 (galanin receptor 1)
- GALR2 (galanin receptor 2)
- GALR3 (galanin receptor 3)
- GPR143 (G protein-coupled receptor 143)
- GPR171 (G protein-coupled receptor 171)
- GPR37 (G protein-coupled receptor 37)
- GPR83 (G protein-coupled receptor 83)
- GRPR (gastrin releasing peptide receptor)
- KISS1R (KISS1 receptor)
- MCHR1 (melanin concentrating hormone receptor 1)
- NMBR (neuromedin B receptor)
- NMUR1 (neuromedin U receptor 1)
- NMUR2 (neuromedin U receptor 2)
- NPFFR1 (neuropeptide FF receptor 1)
- NPFFR2 (neuropeptide FF receptor 2)
- NPSR1 (neuropeptide S receptor 1)
- NPY1R (neuropeptide Y receptor Y1)
- NPY2R (neuropeptide Y receptor Y2)
- NPY5R (neuropeptide Y receptor Y5)
- NTSR1 (neurotensin receptor 1)
- NTSR2 (neurotensin receptor 2)
- OPRM1 (opioid receptor mu 1)
- PRLHR (prolactin releasing hormone receptor)
- SORCS1 (sortilin related VPS10 domain containing receptor 1)
- SORCS2 (sortilin related VPS10 domain containing receptor 2)
- SORCS3 (sortilin related VPS10 domain containing receptor 3)
- SSTR1 (somatostatin receptor 1)
- SSTR2 (somatostatin receptor 2)
- SSTR4 (somatostatin receptor 4)
- SSTR5 (somatostatin receptor 5)
- TACR1 (tachykinin receptor 1)
- TACR2 (tachykinin receptor 2)
- TACR3 (tachykinin receptor 3)

Gene set: neuropeptide receptor activity
Combining with a neuropeptide to initiate a change in cell activity. (Gene Ontology, GO_0008188)
Link: http://amigo.geneontology.org/amigo/term/GO:0008188
